tetrahydrobiopterin biosynthetic process
Caenorhabditis elegans, Gene Ontology annotations

The chemical reactions and pathways resulting in the formation of tetrahydrobiopterin, the reduced form of biopterin (2-amino-4-hydroxy-6-(1,2-dihydroxypropyl)-pteridine). It functions as a hydroxylation coenzyme, e.g. in the conversion of phenylalanine to tyrosine.

Identifier: GO:0006729
Synonyms: 5,6,7,8-tetrahydrobiopterin biosynthetic process; tetrahydrobiopterin anabolism; tetrahydrobiopterin biosynthesis; tetrahydrobiopterin formation; tetrahydrobiopterin synthesis
Parent terms: is a diol biosynthetic process; is a pteridine-containing compound biosynthetic process; is a tetrahydrobiopterin metabolic process
Aspect: biological process
Evidence codes: IBA biological aspect of ancestor; IEA electronic annotation; IMP mutant phenotype; ISS sequence or structural similarity

Genes annotated directly (4):
- ptps-1 (Putative 6-pyruvoyl tetrahydrobiopterin synthase): involved in, IMP PMID:25808955; IEA; IBA
- pcbd-1 (Putative pterin-4-alpha-carbinolamine dehydratase): involved in, IEA
- cat-4 (GTP cyclohydrolase 1): involved in, IMP PMID:25808955; IBA; IEA; ISS PMID:25808955
- qdpr-1 (Dihydropteridine reductase): involved in, IBA
